Disease: Ileitis
Species: Homo sapiens
Database: DisGeNET, all sources
UMLS: C0020877
Class: Disease or Syndrome

Score 0.3 or more (2):
- IL10 (interleukin 10)
- ITGAM (integrin subunit alpha M)

Score 0.1 to 0.3 (3):
IL17A, TLR2, TLR4

Score below 0.1, mostly text-mined (39):
- TNF (tumor necrosis factor)
- NOD2 (nucleotide binding oligomerization domain containing 2)
- TMEM201 (transmembrane protein 201)
- CSF2 (colony stimulating factor 2)
- INPP5D (inositol polyphosphate-5-phosphatase D)
- LYZ (lysozyme)
- TNFSF15 (TNF superfamily member 15)
- ATG16L1 (autophagy related 16 like 1)
- CASP8 (caspase 8)
- CCR7 (C-C motif chemokine receptor 7)
- CR1 (complement C3b/C4b receptor 1 (Knops blood group))
- CRP (C-reactive protein)
- DPYD (dihydropyrimidine dehydrogenase)
- ERN1 (endoplasmic reticulum to nucleus signaling 1)
- FABP2 (fatty acid binding protein 2)
- GPX1 (glutathione peroxidase 1)
- GPX2 (glutathione peroxidase 2)
- IGF1 (insulin like growth factor 1)
- IL1A (interleukin 1 alpha)
- IL15 (interleukin 15)
- ITGB7 (integrin subunit beta 7)
- LCN2 (lipocalin 2)
- MPO (myeloperoxidase)
- ABCB1 (ATP binding cassette subfamily B member 1)
- VPS52 (VPS52 subunit of GARP complex)
- CCL2 (C-C motif chemokine ligand 2)
- SLC10A2 (solute carrier family 10 member 2)
- SLC15A1 (solute carrier family 15 member 1)
- TLR5 (toll like receptor 5)
- TNFRSF25 (TNF receptor superfamily member 25)
- TBC1D9 (TBC1 domain family member 9)
- DUOX2 (dual oxidase 2)
- IL22 (interleukin 22)
- IL23A (interleukin 23 subunit alpha)
- SELENOS (selenoprotein S)
- IL33 (interleukin 33)
- BATF2 (basic leucine zipper ATF-like transcription factor 2)
- CDAN1 (codanin 1)
- MIR106A (microRNA 106a)
